Organism: Homo sapiens
Source: Enrichr library Rummagene signatures
Set type: gene sets mined from supplementary tables of open-access papers
Resource: https://rummagene.com/

Labelled down (12):
ARHGAP18, ARHGEF1, COL12A1, COL18A1, HSPG2, KIF23, MYO1B, NIBAN1, PPFIBP1, RACGAP1, SSBP1, TXNIP

Set: PMC10210466-12964 2023 1126 MOESM2 ESM.xlsx-BAFA1 down-Unnamed 1
Study: PMC10210466
